Organism: Homo sapiens
Source: Enrichr library Cancer Cell Line Encyclopedia
Set type: genes highly expressed in a cancer cell line relative to other lines
Resource: https://portals.broadinstitute.org/ccle/home

Genes (245):
AAA1, ABCC11, ABCC12, ACACB, ACADSB, ACOD1, ADAMTS15, ADCY2, ADCY5, ADRA1A, ALDH3B2, ALDH4A1, ANKRD40, ANXA9, APEX2, APPBP2, AR, ARF1, ARMC7, ARV1, ASCC3, ATP13A5, ATP5MC1, ATP6V0A4, AZGP1,
B4GALNT2, BCAS1, BMP15, BPIFA4P, BPIFB2, BRIP1, C17orf58, C18ORF21, C1orf21, C1QTNF12, CALCOCO2, CALHM4, CALML5, CAPN13, CAPN8, CARD14, CASKIN2, CATSPERB, CCDC160, CDC42SE1, CFAP206, CIB3, CITED1, CLCA2, CMAHP,
COG2, COL18A1-AS1, CRACR2B, CRAT, CREB3L4, CRYGA, CTNND2, CYP4F8, CYP4Z1, CYP4Z2P, CYSRT1, DEGS2, DSCAM-AS1, DUOXA2, EDARADD, ELAPOR1, EPB41L4A-DT, EPN3, EPRS1, ERBB2, F7, FAM110A, FAM234B, FBXO28, FDXR,
FMOD, FSIP1, GAS2L2, GDPD1, GGA3, GGPS1, GHR, GNAT1, GP2, GPR62, GPRC5C, GPRC5D, GRB2, GRIN3B, GUCY1A2, GUCY2D, GUK1, H4C8, HCAR1, HEATR6, HID1, HMGCS2, HS6ST3, IARS2, IBA57,
IL3, IL38, INTS2, ITPK1-AS1, JMJD4, KCNJ11, KCTD2, KLK3, KMO, LINC00028, LINC00051, LINC02716, LINC02873, LIPE, LMTK3, LOC100128098, LOC100129104, LOC100505635, LOC100505750, LOC100505786, LOC100505918, LOC100505986, LOC100506354, LOC100506397, LOC100506497,
LOC100506527, LOC100507025, LOC100507156, LOC100507378, LOC100652911, LOC100652999, LOC200261, LOC284865, LOC338651, LOC401442, LOC402779, LOC730441, LRRC59, MGC16275, MIA3, MIF4GD, MRPL27, MRPL55, MRPL58, MRPS7, MSMB, MUC5AC, MUC5B, NAT9, NDUFAF6,
NEUROD2, NFASC, NHERF1, NOXRED1, NPHP3-AS1, NUP85, NVL, OPN5, OR2J3, OR52D1, OR5P2, PDE8B, PDK2, PEX11A, PFKFB1, PGAP3, PHB1, PHYHIP, PIP, PKD1L1, PLK5, PNPLA5, PP14571, PPM1D, PPP1R9B,
PRKG1, PRLR, PRODH, PTPRT, PTRH2, PWWP3B, PXMP4, RGS11, RHOV, RIIAD1, RND1, RNFT1, RPL38, RPS6KB1, RSAD1, RXFP3, SAP30BP, SAR1B, SCRT1, SCUBE2, SEC16A, SELE, SERHL2, SHROOM1, SLC25A18,
SLC25A41, SLC33A2, SLC35B1, SLC38A12, SLC39A6, SLC7A2, SLC9A3, SMIM5, SNAP47, SNF8, SPACA7, SPDEF, SPTSSB, SRD5A3, STARD3, SULT2B1, SYT7, TAOK1, TDRD1, TFF1, TFF3, TINCR, TMEM62, TMEM63A, TMEM86A,
TMEM94, TOB1, TOMM70, TRAF4, TREML4, TRPV6, TSEN54, TTC13, TTLL6, TTYH2, TUBD1, UBE2Z, UGT2B15, USP32, VMA12, XK, XYLT2, ZBTB42, ZNF652, ZNF804B

Gene list: HCC2218 BREAST
